noradrenergic neuron differentiation
Canis lupus familiaris, Gene Ontology annotations

The process in which a relatively unspecialized cell acquires specialized features of an noradrenergic neuron, a neuron that secretes noradrenaline.

Identifier: GO:0003357
Synonyms: norepinephrine secreting neuron differentiation
Parent terms: is a neuron differentiation
Child terms with annotated genes: noradrenergic neuron development (1); noradrenergic neuron fate commitment (1)
Aspect: biological process
Evidence codes: IEA electronic annotation

Genes annotated directly: involved in, IEA (4):
- EDN1 (endothelin 1)
- EDNRA (endothelin receptor type A)
- SOX11 (SRY-box transcription factor 11)
- SOX4 (SRY-box transcription factor 4)

Further genes annotated to more specific terms (1):
ASCL1
